Gene list: trans-Golgi network membrane (GO:0032588)
Species: Caenorhabditis elegans
Database: WormEnrichr library GO Cellular Component AutoRIF
Set type: genes linked to the term through PubMed papers that mention both

Genes (28):
hid-1 mtm-9 rsd-3 let-23 mtm-6 daf-2 ajm-1 crp-1 wve-1 unc-101 tpst-2 agef-1 toca-1 lin-10 dkf-1 lin-44 par-6 tgn-38 snx-3 tpst-1 arf-1 pkc-3 cdc-42 lin-3 ifb-2
che-14 rme-1 toca-2
